Organism: Homo sapiens
Source: Gene Ontology annotations
Aspect: biological process
Evidence codes: IEA electronic annotation; IMP mutant phenotype; ISS sequence or structural similarity

Genes annotated directly (9):
- SOX11 (SRY-box transcription factor 11): involved in, ISS; IEA
- PRICKLE1 (prickle planar cell polarity protein 1): involved in, IEA
- INHBA (inhibin subunit beta A): involved in, ISS; IEA
- HDAC2 (histone deacetylase 2): involved in, ISS PMID:21093383
- STRA6 (signaling receptor and transporter of retinol STRA6): involved in, IMP PMID:17273977
- TFAP2A (transcription factor AP-2 alpha): involved in, ISS
- HDAC1 (histone deacetylase 1): involved in, ISS; IEA
- OSR2 (odd-skipped related transciption factor 2): involved in, ISS
- TWIST1 (twist family bHLH transcription factor 1): involved in, IMP PMID:17070479

GO term: eyelid development in camera-type eye
The progression of the eyelid in a camera-type eye from its formation to the mature state. The eyelid is a membranous cover that helps protect and lubricate the eye.
Identifier: GO:0061029
Parent terms: is a animal gross anatomical part developmental process; part of camera-type eye development
